Set: Keratan sulfate/keratin metabolism
Species: Homo sapiens
Database: Harmonizome dataset Reactome Pathways 2024
Link: https://reactome.org/PathwayBrowser/#/R-HSA-1638074
Set type: pathway
Association: protein-pathway associations from curated pathways
Measurement: association by literature curation

Genes (36):
- ACAN (aggrecan)
- B3GNT2 (UDP-GlcNAc:betaGal beta-1,3-N-acetylglucosaminyltransferase 2)
- B3GNT3 (UDP-GlcNAc:betaGal beta-1,3-N-acetylglucosaminyltransferase 3)
- B3GNT4 (UDP-GlcNAc:betaGal beta-1,3-N-acetylglucosaminyltransferase 4)
- B3GNT7 (UDP-GlcNAc:betaGal beta-1,3-N-acetylglucosaminyltransferase 7)
- B4GALT1 (beta-1,4-galactosyltransferase 1)
- B4GALT2 (beta-1,4-galactosyltransferase 2)
- B4GALT3 (beta-1,4-galactosyltransferase 3)
- B4GALT4 (beta-1,4-galactosyltransferase 4)
- B4GALT5 (beta-1,4-galactosyltransferase 5)
- B4GALT6 (beta-1,4-galactosyltransferase 6)
- B4GAT1 (beta-1,4-glucuronyltransferase 1)
- CHST1 (carbohydrate sulfotransferase 1)
- CHST2 (carbohydrate sulfotransferase 2)
- CHST5 (carbohydrate sulfotransferase 5)
- CHST6 (carbohydrate sulfotransferase 6)
- FMOD (fibromodulin)
- GALNS (galactosamine (N-acetyl)-6-sulfatase)
- GLB1 (galactosidase beta 1)
- GLB1L (galactosidase beta 1 like)
- GLB1L2 (galactosidase beta 1 like 2)
- GLB1L3 (galactosidase beta 1 like 3)
- GNS (glucosamine (N-acetyl)-6-sulfatase)
- HEXA (hexosaminidase subunit alpha)
- HEXB (hexosaminidase subunit beta)
- KERA (keratocan)
- LUM (lumican)
- OGN (osteoglycin)
- OMD (osteomodulin)
- PRELP (proline and arginine rich end leucine rich repeat protein)
- SLC35D2 (solute carrier family 35 member D2)
- ST3GAL1 (ST3 beta-galactoside alpha-2,3-sialyltransferase 1)
- ST3GAL2 (ST3 beta-galactoside alpha-2,3-sialyltransferase 2)
- ST3GAL3 (ST3 beta-galactoside alpha-2,3-sialyltransferase 3)
- ST3GAL4 (ST3 beta-galactoside alpha-2,3-sialyltransferase 4)
- ST3GAL6 (ST3 beta-galactoside alpha-2,3-sialyltransferase 6)
